Organism: Caenorhabditis elegans
Source: Alliance of Genome Resources disease annotations
Evidence codes: IEA electronic annotation

Associated genes (5):
- air-2 (Aurora/IPL1-related protein kinase 2): implicated via orthology, IEA based on AURKA (Hsa)
- bmk-1 (Kinesin-like protein): implicated via orthology, IEA based on CIN8 (Sce)
- F30F8.9 (Letm1 RBD domain-containing protein): marker via orthology, IEA based on LETMD1 (Hsa)
- lad-2 (Ig-like domain-containing protein;Neuroglian): marker via orthology, IEA based on L1CAM (Hsa)
- ZK154.4 (uncharacterized protein): marker via orthology, IEA based on EBAG9 (Hsa)

Further genes annotated to more specific terms (159):
age-1, sem-5, pole-1, tsp-5, ver-4, msh-6, let-60, kin-32, zmp-6, nhr-209, ugt-52, lin-12, mcm-4, trt-1, akt-2, gpx-4, eftu-2, rnt-1, cdc-25.4, glp-1, ced-9, dlg-1, cyp-29A4, gsk-3, daf-18,
hda-3, plr-1, ugt-37, haf-8, chk-2, egl-15, chil-23, cdk-1, hmp-2, adm-2, gpx-3, ptp-2, gei-8, mdt-4, par-4, ced-3, mpk-1, ver-1, ssu-1, bir-1, phb-1, set-28, pold-1, cht-1, thk-1,
daf-16, cyd-1, par-5, hda-1, R02F2.1, cdc-25.1, lin-45, unc-16, gst-10, zfh-2, sftb-1, exo-3, ver-3, hda-6, mre-11, sma-4, F49B2.6, tsg-101, sma-2, pvf-1, cyb-2.1, gst-23, C36B7.2, cua-1, pkc-2,
scc-1, tag-68, T15B7.1, cdk-4, apr-1, chil-24, chil-17, chil-11, zmp-5, agt-1, hda-2, pdr-1, cyb-1, chil-8, cdc-25.2, sta-1, cah-5, hrpc-1, egl-17, K03B8.6, cye-1, sap-49, haf-7, ceh-24, ugt-61,
dog-1, top-2, ftt-2, atm-1, let-526, cki-2, ugt-62, tes-1, chil-13, skpt-1, dbl-1, tsp-8, bir-2, timp-1, cki-1, gpx-5, ugt-39, hsp-1, pgm-1, chkr-2, rsf-1, coh-1, sek-1, cwn-2, aap-1,
nduf-6, ugt-42, chil-2, enol-1, F59F5.3, C54G4.4, let-23, rsp-3, cwn-1, ccm-3, jun-1, cdc-25.3, pgm-3, bag-1, cri-2, tsp-6, sos-1, ugt-41, rnr-2, ugt-40, mthf-1, rme-2, mlh-1, chil-15, ost-1,
chil-18, adr-2, brc-1, akt-1, hmp-1, daf-2, msh-2, cyb-2.2, let-756

Disease: uterine cancer
A female reproductive organ cancer that is located in the uterus.
Identifier: DOID:363
Synonyms: CA - cancer of uterus; cancer of the uterus; cancer of uterus; malignant neoplasm of body of uterus; malignant neoplasm of uterus; malignant uterine tumor
Parent terms: is a female reproductive organ cancer; is a Uterine Neoplasms
Child terms with annotated genes: endometrial cancer (118); placenta cancer (5); cervical cancer (59); uterine carcinoma (26); uterine corpus cancer (4)
